Set: 282+/282-, dataset: 70v5q
Species: Homo sapiens
Database: Enrichr library Enrichr Users Contributed Lists 2020
Set type: gene lists contributed by users
Resource: https://maayanlab.cloud/Enrichr

Genes (1519):
SP140, CXCL3, EPB41L5, ZFP36L1, ANKRD63, CAPRIN2, ZCCHC24, CABLES1, FGFR3, TMSB15A, MYO7A, TNFRSF10D, RFFL, NEAT1, TNNI2, GGTLC3, SLC7A11, CLCNKB, LMO7, PKDREJ, C1RL, SPTA1, PAWR, ARHGEF3, DOK4,
NOXA1, APOBEC3H, CHAC1, SLC44A3, LCAT, SLC6A6, KAZALD1, PRDM6, VWF, PCDHAC2, NCF1B, PRRT3, NPM2, ANTXRL, KCNK13, SPATC1, FN1, FHIT, APOC1, WIPI1, TFPI, PSTPIP1, KLF12, NUTM2G, RHBDF1,
COL11A2, MAMLD1, PPP1R13B, PAX5, THBS2, KCNJ2, HSPA1L, EN1, MXD1, ABRACL, SERPINI1, PATL2, TSPYL2, STX1A, NR3C2, ALS2CL, CAMK2A, PRR5L, MERTK, NCALD, OXTR, SBF2, IQSEC2, KIR2DS1, QRICH2,
FLYWCH1, UNC79, SLC6A9, APOBR, ATP6V0A1, TLR1, SLC16A8, ANKRD6, PROM2, TUBA4A, ICAM4, KLF9, VWA5A, MFAP4, GGN, MIR324, ZNF467, EPAS1, COL1A1, ANXA2P2, SOCS3, ULBP3, GCA, SV2B, SLC43A2,
ULK2, EXPH5, SLC26A2, DUSP6, IFIT3, SMARCD3, GBP5, NDRG1, SMPD1, THBS1, STAB1, KRT8, FIG4, DRD4, FFAR2, FGD3, S100B, IFIT1, MYO15B, CFP, PRAF2, LGI4, CASP5, SULT1A2, PBXIP1,
EPB41L1, IGLON5, SLITRK2, MIEF2, IRAK2, DNAH1, KIF13A, DMRT3, PDLIM7, TMEM150B, RAB31, ZFR2, PMEL, CILP2, SH2D2A, ITGAM, DHX58, ALG11, ACSM5, ZFAND3, JUP, CHADL, SLC35D2, COL6A3, NEU4,
CSF1R, TRIM16, BRI3, C5AR1, CD68, FTCD, TAPBPL, CELF6, RAP1GAP2, DUSP26, ANXA2, GRINA, IGSF23, TBC1D4, DAB2, CCL3, PCDHGB7, SGSH, RGS11, CES1, SIGLEC16, HK3, ENO2, FOXO1, EDNRB,
ARIH2OS, LTK, FUCA1, PNPLA8, CHRM4, SYCE1L, PDE4C, SERPINF2, CABP1, COL24A1, ICA1, AP5Z1, RAB40AL, USH1C, MEGF10, TG, UNC5B, FXYD6, CRYL1, GCLM, CALCOCO1, CLDN7, ATP10D, RASGEF1B, CLU,
EXOC3L1, FKBP10, IRF4, ADM, ADAM28, EPS8L2, FAM161B, KIR2DL1, SEC16B, ALOX12, KLHDC8B, OVOL3, IFI30, KCNE3, EPN3, SPATA25, LIPH, FCER1G, PLEKHA6, KIR2DL5B, CCDC186, TRPM5, TNS2, DECR1, SLC22A23,
ARHGAP6, PTPRU, FOLH1B, TRPC5OS, ZER1, RIN3, RND1, CTSL, DOC2A, MEIS3P2, CLN3, MTMR7, RAG1, CARD6, KDM7A, DZIP3, SLAMF7, PXN, ALAS1, FBXO32, TMEM182, CRYAB, ZC3H6, CD22, MIR425,
DEGS2, REM2, COLEC11, ABCA5, UBALD2, MAST4, MAFF, DRAXIN, FCGR2B, SH3BGRL3, SYNE1, GNG12, MEF2B, GSAP, NUTM2E, PRR15, ZSWIM4, NIPSNAP3B, FTL, PIH1D2, LMBRD1, PANX2, DUSP1, EGR2, MAP1LC3B2,
NTNG2, HMCN2, ZKSCAN7, AKR1C2, MOAP1, TNFRSF10C, BCAS3, DSC2, TBKBP1, TNFRSF14, KIR2DP1, CCRL2, ICAM1, SLCO2B1, STX17, TUBB3, MAP1B, CST7, GGTLC1, SPATS2L, HINT3, SQSTM1, EFCAB5, FAM8A1, GRID2IP,
NHLRC4, CCDC15, LAMC3, SEZ6, AP3B2, TPST1, KRT81, NLRC4, CACFD1, NPTX2, APBB1, USP11, DQX1, CCM2L, TNFRSF8, ANO5, TNFRSF18, MLXIPL, SSBP2, FCHSD1, OSGIN1, PIP5KL1, KLHL3, PIGZ, NAGPA,
SLC18A1, GTF2IRD2B, MC1R, TMEM86A, NLRP12, SPAG16, IQCF6, ZFYVE1, TLE3, CYB561A3, WLS, SMAD9, CTSB, WIPF3, PCBP4, LINC-PINT, SRCIN1, MAPK8IP2, NRIP3, PIR, FGF13, SERPINA1, ZNF846, CYP1B1, SHB,
GPRASP1, GFRA2, FN3K, SLC46A3, NR1D2, SMIM14, FOXO4, S100A3, KRT7, SGSM1, HYAL1, RAB7B, ZBTB20, ABTB1, G6PD, TLR5, GPR25, PGD, AMBP, SGTB, UBE2L6, NGFR, KIR2DS2, ZCWPW2, NPHP3,
RNF149, CDKN1A, ALB, FCRL6, PGM5, FUT2BP, SASH3, FBLL1, DUSP13B, OLFML3, GDAP1L1, ERBB2, TBC1D10A, PIK3IP1, PLAC9, PCSK6, APOL4, NRP1, CYB5R1, TMBIM1, MMP24, SALL4, EFNB3, CAPN3, TLX1,
SYNJ2BP, EPHX1, SGK1, TCAF1, GPRIN3, ROR2, CYP27A1, BUB1B-PAK6, SOCS2, AKAP12, GZMM, CACNA1E, NPC2, FUT2, SLC4A8, ZMYND12, DUSP4, ABI3, BMF, SARM1, CNIH2, DNASE2, ARPIN, PIK3R6, B3GALT4,
VSIG10L, SPATA18, OSBPL10, EPB41L3, DRC9, FAM229A, FBXO8, SESN2, GBP3, TMEM119, BAIAP2L2, MMP19, SIGLEC5, CCDC30, SLC29A3, LACC1, TBC1D2, CATSPER1, CFAP47, PLEK, DHRS7, MAP2, HAGH, SUMF1, TPBG,
ADRA2A, AGBL3, CRTAM, SAT1, CFAP70, VPS9D1, TCEA3, SARDH, LOXL3, MATN2, NAPSA, NCKAP1, ATP6AP1L, HSD3B7, C8G, ACSS3, ABCB1, UAP1L1, DOK3, FGR, BTG2, SERINC1, JAG1, CRIP2, PCDH11X,
PSAP, KLHL24, KIR3DS1, ACYP2, SH3BP4, B3GNT5, NLGN4Y, JMJD7-PLA2G4B, RHBDD2, LDHD, SAMD9L, SIGLEC10, PRDM11, SPRED3, TPP1, SYTL2, MST1L, GATA6, HBP1, SAMD14, MAP1LC3B, KIR2DL4, SPHK1, TNXA, PPM1N,
SDSL, STC2, APOBEC3G, BFSP1, USP30, THSD1, LRRC4, PLAT, DDIT4, ADAMDEC1, REPS2, REEP1, MLPH, KRT86, SAMD4A, CTSA, ATP6V1G2, MCOLN3, MNDA, UBA7, TVP23C-CDRT4, KLF5, SELENBP1, NPHS1, CCL3L3,
NIPSNAP3A, ZNF366, DHRS3, MEGF6, STAT5A, CEACAM4, LIMS2, CDKN1C, RAB40A, TUBB2A, MYO7B, APCDD1, NMRK1, RASAL3, KAT2B, MYO1F, SLC11A1, CADPS2, BATF2, MPL, DPEP2, FAM171A2, TNFRSF10B, FPR1, ZIC4,
SHTN1, ITM2B, IL17C, SRXN1, PRAM1, FERMT2, CLDN5, UNC5CL, SSBP3, AOX1, ADAM11, TPRA1, DNAJB4, USP49, SRPX2, ARRDC4, FOXA1, SYCE2, MTUS1, MAP1A, RAB3B, GABARAPL3, ADAMTSL4, RHD, IFIT1B,
PTPRJ, IFT70A, IL18BP, FTH1, KIR2DS4, PCP4L1, TNNC2, BBS2, GGTLC2, SCARF1, HTATIP2, KLHDC7B, MYO15A, ATP6V1A, NUPR1, TBC1D19, CCDC28A, EHD2, TBC1D10C, ADD3, CD163, NPBWR1, ANKFN1, TRANK1, ITM2A,
ABHD4, SHROOM3, OCIAD2, MARCO, YPEL5, PHOSPHO1, CHGB, ANP32CP, MIR146A, ADAM8, TTLL7, ASIC4, OTOF, ADM2, SECISBP2L, TNFRSF13C, SDS, RIMS2, ARR3, SLC16A2, CADM1, NUTM2F, HAVCR2, TMEM150C, LRRC75B,
CASP7, LGALS8, MB, ANO9, CTSD, RHCE, LAPTM5, HCK, KIR3DL2, ABLIM3, CCDC154, CTSO, N4BP2L1, PAPPA2, TFAP2C, HERC6, ATG14, PVRIG, CPE, PALD1, ESRP1, VPS50, NKPD1, PLEKHM1, ACSF2,
LMNTD2, ADCY4, SNAP25, ZSCAN26, ING4, HACD4, VAT1, PMAIP1, GOLPH3L, BACE1, VSIG8, ARRDC5, TFDP2, GRIK2, CD80, PGAM2, CLCNKA, TLE6, ABCA1, CD14, ZCWPW1, TNFRSF1B, DNAL4, ELOVL7, VWA7,
BCL11B, ATG9A, PAPLN, PNMA2, TGM2, AKR1C3, CCDC170, SLC38A7, MTCL3, CIMAP1C, TPMT, CGRRF1, DNAH10, TRPV5, FOSB, PARM1, BCAN, TLCD2, ARC, ATP10B, S100A2, C2, MPZ, JRKL, DISP2,
L3MBTL1, TRIM2, GDPD1, GRN, ZMAT3, TMEM116, FCGR2A, BTBD19, PLA2G2C, ARMC12, ARHGAP25, LIN37, FAM110B, SLC14A2, USP9Y, KIAA0513, AURKC, APOL3, NAGS, SMAD7, RCBTB2, RASIP1, CTTNBP2NL, DHRS1, RRAGD,
AGPAT4, CIMAP3, TXNRD1, SCX, HEATR4, TIMP1, TLR4, NLRP7, ALOX5, ALG10B, GPA33, CCL3L1, RRAGC, LASP1, CAPN5, TTC21A, NFIA, MIOX, ZMAT1, ATL1, FXYD6P3, MSC, GTF2IRD2, CEP126, PAX2,
BHLHE41, CHAD, GABARAPL1, NINJ2, PRICKLE4, PLEKHM3, SPRY3, PLXNC1, REC8, LY96, SHC4, SOS2, CD1D, FLT4, DUSP5, ASB3, ANXA1, ZSCAN10, HSPA1A, DCHS1, CHN2, TNFSF15, SH3BP5, NUTM2B, MFSD6,
ISYNA1, DENND5A, DCUN1D3, IL13RA1, PELI2, TMIGD3, TBXAS1, SHBG, UNC13D, CHPF2, PLA2G4B, CEACAM21, APOBEC3F, SMC1B, AQP1, TCN2, YIPF1, KIR3DL3, GPNMB, HS6ST2, ARHGAP20, LPIN2, NDST1, RNF112, CBR3,
SHC3, SWT1, BCL6B, GPC6, TLR3, SLC8A1, RASGRF1, NRN1L, PCDH9, GADD45G, CDK5R2, MT2A, ALPK1, GGT1, CASP4, SETBP1, ADORA3, LRRC3B, SLA, PCP2, AKR1C1, UBE2H, VMAC, B4GALNT1, IL18,
GIPR, SH2B1, VTN, CEP295NL, MORC4, MAP7, SPINT2, BORCS8-MEF2B, AK8, FER, KIR2DS5, MAFA, TKT, TNFAIP6, SLC26A8, TMTC1, RPPH1, KCNJ5, HSP90B1, HGD, GBP1, SYTL3, MAPK11, FOLH1, GNMT,
PHOSPHO2, TMC4, LBH, FAM167A, LANCL3, CASP6, RARG, PROC, RND3, BEST1, CMTM1, NATD1, TP53INP2, SH3TC1, POLR3GL, TPSAB1, CPVL, CA11, CCL24, OPTN, CNR1, ABCC1, MAF, PARP14, CAB39L,
LYRM9, CDNF, PILRB, ASF1A, PRAP1, TSC22D3, NPC1, NFAM1, STXBP5L, PEPD, DUSP16, STX11, NECAB2, KIR2DL5A, IGF2BP3, EPS8L3, SULT1A1, HSF2BP, CPT1B, NQO1, CLCN7, ANXA5, CYP46A1, PLEC, MBD5,
TBL1Y, PRSS57, KLF10, RSAD2, CDYL2, SEL1L3, GPAT3, SIGLEC14, KIR2DS3, MMP2, AMPD3, PPARG, SHE, ITPR2, BCL2A1, CXCL1, TMEM79, SEMA6C, PRSS16, CCDC28B, ABI3BP, ATP6V1H, VEGFA, PLSCR4, SHF,
NEBL, CRACR2B, PAK6, CIMIP2A, TP53INP1, PXDC1, RHBDL3, TSPAN15, PGBD5, NCF1, CAPN6, TEX14, TIRAP, PCDH10, FXYD1, ADGRE4P, RASSF8, MYO1A, BIN2, NLRP2, PDE2A, OVCA2, IFI35, NTRK3, DUSP15,
GPR137C, ATG16L2, DLEU7, CDCP1, NHSL2, MYH13, NMT2, DNAJC28, FLRT1, ARAP1, FGA, TMEM37, TRPC2, GGT2P, ABAT, MAFB, ID3, NEUROG2, TSPAN10, UNC80, HES1, MANBA, TTC9, TRAFD1, GDF9,
STAMBPL1, FNIP2, GPR162, MCTP2, GPR75-ASB3, INTU, SDCBP, APOBEC3B, GSTM3, PLEKHA7, OLAH, ZNF852, PPP1R15A, MSRB1, FBXO30, SUSD6, KLHL6, EFR3B, ID2, ZC3H12C, PYHIN1, SORCS1, NLGN4X, NTRK1, ADGRE1,
ABHD8, HPD, C1R, BNIP3L, CXCL16, FERMT3, ACVR2A, RNASEK, RCAN2, PTPRE, KL, WDR31, CAPS2, NHS, CADM2, ECM1, ECSCR, KIR3DP1, CBLB, ARAP3, FAM228B, OAS1, MGST1, HESX1, LPAR1,
OAS3, ANXA3, HIPK2, MVP, SUCNR1, ITGA6, SNAP91, SFXN5, DCDC2B, RNF166, RGS3, RAB40B, FBP1, TLL2, RASD1, MAP3K8, RALGPS1, JDP2, SAT2, FGG, PDGFC, MRO, AZIN2, BHLHE40, TVP23B,
PDK2, GSTM4, CD300A, TGFBR2, KIR3DL1, FLRT2, PCBP3, EDIL3, UCN2, PDCD4, AAMDC, LYPD3, ACTA2, XKR5, NMNAT2, LIMD2, HMGN5, MBOAT4, MOB3B, AASS, CEACAM3, SIGLEC11, CTSV, GBP2, SPTBN4,
ASAP3, TMEM8B, TREM1, WDR38, WDR86, P4HA2, TMEM240, SKIL, TM6SF1, DDR1, MAML3, DAPK2, PRSS36, NNAT, IGFBP6, ZNF385C, NLRP1, CCDC80, TDO2, TUFT1, NRL, ARAP2, ASAH1, KRT17, MEIS3P1,
RXRA, NRCAM, C1QTNF6, HHAT, KITLG, PLXNA2, CAMK2B, RGS16, GNPTG, MICALL2, BCL3, IL1R1, KY, WFDC21P, INHBE, CPEB1, KIF7, TJP3, NHSL1, AS3MT, PRSS23, SLC48A1, EGR4, SLFN5, EFHD1,
GRIN3A, GIMAP8, BAIAP2L1, SWAP70, RGL1, STON2, GRID1, TF, ANKRD53, FBXO48, CCL18, SYT6, TOM1, ACE, SLC9A9, PTK6, GSC, CYTIP, HAAO, NELL2, TNFRSF10A, EBF4, IDNK, JPH4, CLIP4,
DAPK1, SOWAHC, PNPLA1, TRIP4, PTGR1, NHSL3, CD79B, ELOVL4, ANK3, HSP90B2P, RTEL1, HACD1, GHRL, TGFA, HSBP1L1, FOLR2, NINJ1, PCDH11Y, GDF15, AMT, KALRN, MYOM1, HECA, APOL1, CMTM8,
ATP2A1, MXRA7, MEI1, CD40, ABCB6, TMIE, TMPRSS9, IFITM10, NLGN3, KCNK12, NQO2, DNAH6, FOLR3, SSH3, C5AR2, SLC17A5, CLEC5A, GLRX, HS1BP3, SULT1A4, GABARAP, KIR2DL2, INO80B, PRRG2, TMEM63A,
MR1, CBLN3, OSBPL7, ASIC3, MDGA1, RILPL1, COL4A5, HEY1, LDLRAD4, TEX19, SPAG4, BTBD8, ADAMTS14, NKG7, MTMR3, EBF1, ALDH3B1, APOE, SULT1A3, HPCAL1, CACNA1G, ATP1B1, LPIN3, YPEL3, ZFYVE16,
SH3PXD2A, SLC12A8, LURAP1L, KIF3C, SYNC, ZNF365, CCDC149, PLSCR1, RAP1GAP, CD82, CCL22, LRFN1, PIPOX, TREML2, DOCK4, CALHM2, PDGFRL, EMX1, NUTM2D, PLEKHN1, SPSB1, FARP1, AKR1C4, DYNC1I1, NPL,
ID1, NECAB3, APPL2, SPRY4, PLD3, ACVRL1, PCDH7, TMEM255B, BAIAP3, DDIT3, HSPA1B, CCNG2, F11R, MDGA2, DENND3, ATF3, SCN8A, CD24, SNAI3, CXCL2, KIF26A, SP140L, FMO4, PEAR1, DTX3L,
CORO2B, SYN1, PROX1, ABHD3, TBL1X, HSD17B14, ABCC3, MIP, RHOBTB3, TGFBI, PCSK4, TTC39A, LGALS3BP, CYBB, PTGDS, TRIM17, KLC4, TAL1, FGF17, EFCAB3, CREB3L2, DNAJC22, RDH5, MFGE8, CSRP2,
RN7SK, TRIM7, MT1X, FCGR2C, EMC3, THEMIS2, STAT4, PLXNB3, MAML2, EFCAB12, DNAH17, CORO6, APOA2, GALNT9, HECTD2, IL21R, HSD17B6, CD52, DLEC1, FAM81B, TMEM151B, SLC37A2, CCPG1, RAPGEF3, RAB43,
EMP1, DHRS4L2, RNF217, GGT3P, GOLGB1, TXLNB, ATOH8, SLC26A11, SYTL4, TBX19, CCDC24, LIN7B, NEK11, CASS4, SNCG, ANP32A, CMPK2, CUEDC1, RBPMS, SIGLEC15, ZNF746, AIFM3, ITSN1, MEIS3, LMTK3,
TSPEAR, CBX7, ZFYVE26, UNKL, EGF, INPP5J, TCP11L2, HMOX1, PPM1M, MST1, PCED1A, GM2A, SH3TC2, RGS20, EXOC3L4, WWTR1, HBEGF, PORCN, DNAJB2, MOCOS, DPEP1, BDH2, S100A10, SHISA4, CD72,
OTUD1, PARVA, ITGA11, SLC67A1, ITGAX, PLD1, TRO, RAB37, APOL2, PRDM1, TSGA10, IL15RA, M1AP, INSRR, AOAH, ARHGEF28, UTRN, CD86, BTBD18, FIGNL2, FFAR4, BCAM, ULBP2, HTRA3, DLX3,
FAM151A, TTLL3, FAS, QPCT, TIE1, TPSB2, TNXB, P2RX6, HID1, PIM1, SCIMP, LAMC1, STAT2, TREML4, CYBRD1, SLC38A6, CLMN, HLA-DMA, SERPINE1, BDKRB2, GVINP1, RIT1, EPSTI1, FCRLB, ST6GALNAC2,
NUTM2A, ZNF827, TMEM255A, RAB36, ARHGAP31, KIR2DL3, ULBP1, HEBP1, BBX, RYR1, TCAP, PALLD, TFEB, PLCB2, PLCL1, FSTL1, ITGA2B, SEMA3B, PFKM, TYROBP, GCLC, TAS1R3, CREBRF, TRIM23, BACH1,
EEPD1, ALG10, RPS6KA2, KYNU, PHLDA3, APOBEC3D, TESPA1, PAX6, GPR34, DOK6, MATN1, STOX2, FADS3, PLEKHH2, NCF2, TRPM1, SGCE, CPS1, CDK18, MARCKS, DHRS4, ATP2B2, TRPA1, SYTL1, GSR,
CEBPB, ADAMTS10, FBXO15, TRIM16L, ME1, SPAG8, CES1P1, ALOX5AP, SLC17A7, CSF1, AHNAK2, MIR1249, ABCA7, MGLL, ACHE, IFT70B, DHRS4L1, ISLR, BLVRB, PODNL1, SACK1B, PRODH, FLNC, IFI44, RENBP,
ATP9A, OSM, CNRIP1, GREB1, GSTM2, SRC, MIR22HG, LTC4S, NCF1C, SOCS1, TVP23C, MTURN, GCGR, PIANP, IZUMO1, SAMD11, NOTUM, PEX6, SLC25A34
